Organism: Homo sapiens
Source: Enrichr library Rummagene signatures
Set type: gene sets mined from supplementary tables of open-access papers
Resource: https://rummagene.com/

Labelled up (213):
DENND2C, STK32C, RPL3, CMBL, HS3ST3B1, NPM1, LRIG1, MYO16, MAST3, EML2, JCHAIN, SLC2A2, FGA, ATP5MC3, ECI2, AP4M1, LHFPL6, PHB2, PLP2, PCOLCE2, KANSL1, CD79A, NBN, CCDC172, FILIP1L,
PRSS54, IFITM5, CHMP4BP1, ARSA, CDON, STRN3, CCT8L1P, EPHB4, SYT14, TPD52L1, MAFG, CCR8, NDUFB8, ARSI, KLHL33, SLC25A5, BEND5, INO80C, EXTL3, RPS12, GRHL1, MS4A8, GPR137C, C9, TXNDC16,
CLDN8, ZNF473, DDX1, EPPIN, TMEM120A, SLC35F3, TRIM66, TCF7L1, NEK1, DNAJC21, CMA1, HIGD2A, MYBBP1A, TMOD1, LCN8, ARHGAP45, TLR1, CIB1, MOGS, SPTBN4, UTP18, HOXD9, RIGI, SIN3B, NFATC3,
DEDD, RPLP0P6, ANKRD45, SLC43A1, TRIM63, ZSCAN5A, PAIP2B, PGK2, AREG, EPPIN-WFDC6, MDH1B, ZIC2, SDHC, MFSD11, NALCN, RPLP0, KCP, CACNG3, KIF26B, DLEU7, EIF4A1, NDOR1, ZXDA, SEC14L5, CDK5R2,
ESRP1, LYPD5, ANO8, ACAA2, AP3B1, ZNF516, SLC15A1, VIP, HEMK1, GAK, RUNX2, PGLS, FAM227B, EMILIN3, MACC1, PRPH, FGF8, SLC27A2, TOMM22, RPIA, ZSCAN5DP, GNL2, TMEM218, SYK, TMEM210,
TICAM1, STRA8, CHMP4B, ABCD1, NTSR1, ZSCAN5C, PLA2G4E, GRK5, WDR13, ICAM5, PDCD1LG2, FHOD3, YPEL4, AIM2, DNAJC5, HORMAD1, BMS1, PPP1CA, KAT2A, CHMP2B, RPL17, TBR1, GDF15, TAS1R1, COA7,
ADGRF1, PRSS12, MROH2B, CD300LD, ARPP19, CACNA1S, TNIP1, SPATA24, VRTN, FLVCR2, SLC5A5, CCDC25, ARL5A, BAZ2A, CCT8L2, NUB1, CTSW, VPREB1, STBD1, IRGM, HSPB8, ARPC2, ESYT3, TUBB, CYP1A2,
KDM5B, SRSF3, HMGB4, CPLX1, ZSCAN5B, EIF3D, LINS1, ALPK2, MSL2, CCDC159, SOS1, CFAP210, ZXDB, BRMS1, DISP1, YPEL5, ECSCR, MMP12, RIPK4, FAM117B, AK1, ATP2A2, SDR39U1, GID4, HIGD2B,
OPTC, ARHGAP22, MLXIPL, CLEC4F, VIL1, SEC62, PLCXD3, SMC4, GRIP2, POLR1D, CYB561, JPH1, PRR16

Set: PMC9301135-DataSheet1.xlsx-up Genes After TF pertrubation-Unnamed 2
Study: PMC9301135
